Organism: Rattus norvegicus
Source: Gene Ontology annotations
Aspect: biological process
Evidence codes: IEA electronic annotation; ISO sequence orthology; ISS sequence or structural similarity

Genes annotated directly (1):
- Dars2 (aspartyl-tRNA synthetase 2 (mitochondrial)): involved in, ISS; IEA; ISO

GO term: mitochondrial asparaginyl-tRNA aminoacylation
The process of coupling asparagine to asparaginyl-tRNA in a mitochondrion, catalyzed by asparaginyl-tRNA synthetase. In tRNA aminoacylation, the amino acid is first activated by linkage to AMP and then transferred to either the 2'- or the 3'-hydroxyl group of the 3'-adenosine residue of the tRNA.
Identifier: GO:0070145
Parent terms: is a asparaginyl-tRNA aminoacylation; is a tRNA aminoacylation for mitochondrial protein translation
